rRNA processing
Mus musculus, miEAA, miRPathDB GO Biological process mature

microRNAs (3):
- mmu-miR-1a-3p
- mmu-miR-206-3p
- mmu-miR-222-3p
